RANOLAZINE
Homo sapiens, DSigDB

Evidence: PubChem bioassay activity

Targets (2):
- CHRM4 (cholinergic receptor muscarinic 4)
- ITGA4 (integrin subunit alpha 4)
